Bardet-Biedl syndrome 12
Homo sapiens, Rat Genome Database disease ontology annotations

A Bardet-Biedl syndrome that has material basis in homozygous or compound heterozygous mutation in the BBS12 gene on chromosome 4q27.

Identifier: DOID:0110134
Synonyms: Bardet-Biedl syndrome type 12; BBS12; BBS12-related ciliopathy; BBS12-related condition
Parent terms: is a Bardet-Biedl syndrome
Evidence codes: EXP inferred from experiment; IAGP association of genotype and phenotype

Genes annotated directly (1):
- BBS12 (Bardet-Biedl syndrome 12): EXP from CTD; IAGP from ClinVar; IAGP from OMIM; 16 more
